Organism: Homo sapiens
Source: Harmonizome dataset COSMIC Cell Line Gene CNV Profiles
Set type: cell line
Association: gene-cell line associations by copy number variation of gene across cell lines
Measurement: copy number variation by microarray

High copy number (292):
SLC25A26, LRIG1, POLR2J2, SPDYE2B, POLR2J, MIR4467, POLR2J3, RASA4B, LRWD1, MIR5090, ORAI2, LOC100289561, ALKBH4, LOC100630923, PRKRIP1, ZNHIT1, AP1S1, MIR4653, NAT16, PLOD3, MOGAT3, FIS1, VGF, RASA4, CLDN15,
SERPINE1, TRIM56, MAGI2-AS3, MAGI2-AS2, PCOLCE, ACHE, ZCWPW1, SPACDR, SPDYE3, TRIP6, NAMPT, ZNF3, SYPL1, MOSPD3, PVRIG, CNPY4, GAL3ST4, ARMC10, MEPCE, MIR93, CASTOR3P, MIR106B, EPHB4, LRCH4, DLD,
STAG3, FBXL13, TSC22D4, ZSCAN21, AGFG2, MCM7, MBLAC1, ATXN7L1, NYAP1, EPO, DPY19L2P2, PUS7, AP4M1, THAP5, SAP25, TFR2, PPP1R35, GNB2, PMS2P1, GIGYF1, NRCAM, LAMB1, MIR548M, COPS6, LAMB4,
SRPK2, SEMA3C, LAMTOR4, PILRB, TRAPPC14, PILRA, POP7, SLC12A9, EFCAB10, GPC2, MUC3B, FBXO24, PNPLA8, ACTL6B, LDB3, MIR4658, RINT1, TAF6, PCOLCE-AS1, MUC3A, CDHR3, MUC17, SRRT, LHFPL3-AS2, MUC12,
LRRC17, ZAN, FAM185A, MIR25, UFSP1, LHFPL3-AS1, KMT2E, GPR22, GNAI1, PSMC2, DNAJB9, FAM3C, NAPEPLD, WNT16, AZGP1, CBLL1, AZGP1P1, ZKSCAN1, RPL19P12, COG5, RELN, DUS4L, BCAP29, PMPCB, SLC26A5,
SLC26A4, SLC26A3, SLC26A4-AS1, HBP1, ORC5, DNAJC2, CYP3A4, DMTF1, GNAT3, ZBED8L, ZSCAN25, CYP3A7, CYP3A7-CYP3A51P, ATP5MF-PTCD1, PIK3CG, SEMA3A, BUD31, SEMA3E, LINC02903, HGF, TMEM243, CPSF4, CD36, OR2AE1, GJC3,
CYP3A43, CYP3A5, CCDC71L, ZNF789, LHFPL3, ZNF394, PRKAR2B, TP53TG1, ATP5MF, PTCD1, ZNF655, ZKSCAN5, TRIM4, TRRAP, ELAPOR2, LOC101409256, DPY19L2P4, GTPBP10, SAMTOR, CPED1, TSPAN12, TEX47, ARPC1B, EIF3IP1, ARPC1A,
GPR85, PCLO, ABCB4, TMEM130, ING3, CROT, PDAP1, CLDN12, STEAP2, STEAP1, TMEM168, MYH16, ZNF804B, MIR3609, LSMEM1, NPTX2, SMURF1, DBF4, IFRD1, BRI3, KPNA7, RUNDC3B, ABCB1, BAIAP2L1, GRM3,
SLC25A40, ZNF277, CACNA2D1, SRI, STEAP4, MGC72080, KCND2, ASNS, OCM2, CDK14, SAMD9, AKAP9, ADAM22, FZD1, SAMD9L, TFPI2, RBM48, HEPACAM2, NAA38, MGC16142, ERVW-1, ANKIB1, GNG11, BET1, SEM1,
LOC100506136, CYP51A1, LRRD1, SNORA67, KRIT1, ANKRD7, PEX1, GATAD1, DLX6, ASB4, DYNC1I1, GNGT1, FAM133B, COL1A2, DLX6-AS1, DLX5, PDK4, CASD1, TFEC, PEG10, SDHAF3, SLC25A13, MIR4652, PON2, PON3,
TAC1, PON1, SGCE, TES, VPS50, WNT2, CAV2, CTTNBP2, MIR489, ST7-OT3, ASZ1, CFTR, CDK6, MIR653, CALCR, ST7-AS2, PPP1R9A, CAV1, ST7-AS1, ST7, ST7-OT4, MET, CAPZA2, SNORA25, MAGI1,
MAGI1-AS1, MIR548AU, SPDYE6, MIR4285, SH2B2, MYL10, RPL13AP17, CUX1, COL26A1, MAGI2, IMMP2L, TECPR1, BHLHA15, LMTK2, SEMA3D, DOCK4, MIR591

Low copy number (137):
ZDHHC18, PIGV, PAK3, TCEAL2, ZMAT1, ARID1A, ARMCX2, PRPS1, TSC22D3, TCEAL6, TRPC5OS, DCX, RNU6-28P, BEX5, ALG13, CAPN6, NXF5, CRIPTO3, ACSL4, CHRDL1, NXT2, KCNE5, SERTM2, TCP11X2, TMSB15A,
NXF2, KCNS3, MIR3179-2, PKD1P1, AMOT, MIR4329, LHFPL1, SNORA9, SRPX2, TSPAN6, TNMD, CENPI, HNRNPH2, CSTF2, SERPINA7, NUP62CL, ATG4A, NOMO3, XKRX, VSIG1, RBM41, STXBP5, GLA, PWWP3B, RPL36A,
BTK, TEX13B, MID2, DRP2, TBC1D8B, TMEM35A, TIMM8A, TRPC5, RADX, TRMT2B, TAF7L, PSMD10, ARMCX4, NOX1, RPL36A-HNRNPH2, RNF128, RTL4, ARMCX3, ARMCX1, ARL13A, RIPPLY1, DNAAF6, ARMCX6, MIR1256, PCDH19,
GLRA4, SNORD96B, ZCCHC18, SYTL4, TMEM31, AMMECR1, H2BW4P, LOC286437, ESX1, H2BW2, FAM199X, TCEAL4, TMEM164, MORF4L2-AS1, TMSB15B, SLC25A53, RAB40AL, H2BW1, MORF4L2, COL4A5, GPRASP2, CLDN2, COL4A6, NXF4, GPRASP1,
ARMCX5, GPRASP3, ARMCX5-GPRASP2, MORC4, GUCY2F, RTL9, IRS4, LINC00630, BEX1, MIR3978, BEX2, BEX4, TCEAL9, TCEAL8, TCEAL5, TCEAL7, PLP1, TCEAL1, TCEAL3, RAB40A, NXF3, RAB9B, MIR3180-3, TGFBR2, NRK,
BEX3, LOC643486, XRCC6P5, TEX13A, IL1RAPL2, ACOT1, RPA4, DIAPH2, CNTNAP3B, PSG4, LOC284344, CES1P1

Gene list: NCI-SNU-5
